Organism: Homo sapiens
Source: miEAA, miRPathDB GO Biological process mature

microRNAs (1):
hsa-miR-23a-3p

microRNA set: PMA-inducible membrane protein ectodomain proteolysis
